Organism: Homo sapiens
Source: miEAA, miRTarBase mature

microRNAs (206):
hsa-let-7d-3p, hsa-let-7e-3p, hsa-miR-106a-5p, hsa-miR-106b-5p, hsa-miR-1178-3p, hsa-miR-122b-5p, hsa-miR-1237-3p, hsa-miR-1248, hsa-miR-1266-5p, hsa-miR-1273h-5p, hsa-miR-1304-3p, hsa-miR-1307-3p, hsa-miR-130b-5p, hsa-miR-138-2-3p, hsa-miR-142-3p, hsa-miR-1468-3p, hsa-miR-1470, hsa-miR-149-3p, hsa-miR-150-5p, hsa-miR-155-3p, hsa-miR-17-5p, hsa-miR-1827, hsa-miR-186-3p, hsa-miR-186-5p, hsa-miR-203a-3p,
hsa-miR-204-5p, hsa-miR-20a-5p, hsa-miR-20b-5p, hsa-miR-211-5p, hsa-miR-212-5p, hsa-miR-2276-5p, hsa-miR-298, hsa-miR-302a-3p, hsa-miR-302a-5p, hsa-miR-302b-3p, hsa-miR-302c-3p, hsa-miR-302d-3p, hsa-miR-302e, hsa-miR-30b-3p, hsa-miR-30c-1-3p, hsa-miR-30c-2-3p, hsa-miR-3122, hsa-miR-3126-3p, hsa-miR-3126-5p, hsa-miR-3140-3p, hsa-miR-3158-5p, hsa-miR-3176, hsa-miR-3190-5p, hsa-miR-335-3p, hsa-miR-33a-3p,
hsa-miR-3613-3p, hsa-miR-3622a-3p, hsa-miR-3622b-3p, hsa-miR-3664-3p, hsa-miR-3682-5p, hsa-miR-3689a-3p, hsa-miR-3689b-3p, hsa-miR-3689c, hsa-miR-372-3p, hsa-miR-373-3p, hsa-miR-383-3p, hsa-miR-3909, hsa-miR-3913-5p, hsa-miR-3922-3p, hsa-miR-3929, hsa-miR-3934-5p, hsa-miR-4255, hsa-miR-4279, hsa-miR-4284, hsa-miR-4287, hsa-miR-4307, hsa-miR-4312, hsa-miR-4418, hsa-miR-4446-5p, hsa-miR-4469,
hsa-miR-4476, hsa-miR-4478, hsa-miR-4485-5p, hsa-miR-450a-1-3p, hsa-miR-450b-5p, hsa-miR-4510, hsa-miR-4518, hsa-miR-4632-3p, hsa-miR-4638-5p, hsa-miR-4645-5p, hsa-miR-4649-3p, hsa-miR-4667-3p, hsa-miR-4673, hsa-miR-4685-3p, hsa-miR-4691-5p, hsa-miR-4707-3p, hsa-miR-4722-5p, hsa-miR-4727-5p, hsa-miR-4728-5p, hsa-miR-4731-5p, hsa-miR-4736, hsa-miR-4755-5p, hsa-miR-4757-5p, hsa-miR-4768-3p, hsa-miR-4772-3p,
hsa-miR-4796-5p, hsa-miR-4802-3p, hsa-miR-485-3p, hsa-miR-485-5p, hsa-miR-497-3p, hsa-miR-5001-3p, hsa-miR-5002-3p, hsa-miR-5006-3p, hsa-miR-506-5p, hsa-miR-5087, hsa-miR-5089-5p, hsa-miR-509-3-5p, hsa-miR-509-5p, hsa-miR-512-3p, hsa-miR-5187-5p, hsa-miR-518a-5p, hsa-miR-5193, hsa-miR-519d-3p, hsa-miR-520a-3p, hsa-miR-520b-3p, hsa-miR-520c-3p, hsa-miR-520d-3p, hsa-miR-520e-3p, hsa-miR-520g-3p, hsa-miR-520h,
hsa-miR-526b-3p, hsa-miR-526b-5p, hsa-miR-527, hsa-miR-539-3p, hsa-miR-548aj-5p, hsa-miR-548aw, hsa-miR-548f-5p, hsa-miR-548g-5p, hsa-miR-548x-5p, hsa-miR-552-3p, hsa-miR-5584-5p, hsa-miR-5589-5p, hsa-miR-5680, hsa-miR-578, hsa-miR-6074, hsa-miR-6127, hsa-miR-6129, hsa-miR-6130, hsa-miR-6133, hsa-miR-619-5p, hsa-miR-629-3p, hsa-miR-642a-5p, hsa-miR-6504-3p, hsa-miR-6506-5p, hsa-miR-6507-3p,
hsa-miR-6513-5p, hsa-miR-664a-3p, hsa-miR-665, hsa-miR-670-3p, hsa-miR-6728-3p, hsa-miR-6728-5p, hsa-miR-6735-3p, hsa-miR-6738-3p, hsa-miR-6741-3p, hsa-miR-6744-3p, hsa-miR-6744-5p, hsa-miR-6749-3p, hsa-miR-6765-3p, hsa-miR-6768-3p, hsa-miR-6771-3p, hsa-miR-6776-3p, hsa-miR-6778-3p, hsa-miR-6779-5p, hsa-miR-6780a-5p, hsa-miR-6782-3p, hsa-miR-6785-5p, hsa-miR-6788-5p, hsa-miR-6792-3p, hsa-miR-6799-5p, hsa-miR-6807-5p,
hsa-miR-6808-5p, hsa-miR-6832-3p, hsa-miR-6834-5p, hsa-miR-6844, hsa-miR-6852-3p, hsa-miR-6865-3p, hsa-miR-6875-5p, hsa-miR-6876-5p, hsa-miR-6878-3p, hsa-miR-6880-3p, hsa-miR-6881-3p, hsa-miR-6883-5p, hsa-miR-6884-5p, hsa-miR-6890-3p, hsa-miR-6892-3p, hsa-miR-6893-5p, hsa-miR-7106-5p, hsa-miR-7151-3p, hsa-miR-7156-3p, hsa-miR-7160-5p, hsa-miR-767-3p, hsa-miR-7977, hsa-miR-8084, hsa-miR-873-5p, hsa-miR-887-5p,
hsa-miR-890, hsa-miR-93-5p, hsa-miR-940, hsa-miR-942-3p, hsa-miR-942-5p, hsa-miR-96-3p

microRNA set: LINC00598
